GO term: negative regulation of smoothened signaling pathway
Organism: Homo sapiens
Source: Gene Ontology annotations
Aspect: biological process
Evidence codes: IBA biological aspect of ancestor; IDA direct assay; IEA electronic annotation; IMP mutant phenotype; ISS sequence or structural similarity; TAS traceable author statement
Any process that stops, prevents, or reduces the frequency, rate or extent of smoothened signaling.
Identifier: GO:0045879
Synonyms: down regulation of smoothened signaling pathway; down-regulation of smoothened signaling pathway; downregulation of smoothened signaling pathway; negative regulation of hedgehog signaling pathway; negative regulation of hh signaling pathway; negative regulation of smoothened signalling pathway
Parent terms: is a regulation of smoothened signaling pathway; is a negative regulation of signal transduction
Regulates: negatively regulates smoothened signaling pathway
Child terms with annotated genes: negative regulation of smoothened signaling pathway involved in dorsal/ventral neural tube patterning (1)

Genes annotated directly (24):
- BTRC (beta-transducin repeat containing E3 ubiquitin protein ligase): involved in, TAS PMID:11001584; IDA PMID:16705181; IEA
- GSK3B (glycogen synthase kinase 3 beta): involved in, IDA PMID:16705181; IEA
- PTCH1 (patched 1): involved in, TAS PMID:11001584; IDA PMID:29954986; IDA PMID:29995851; IDA PMID:30139912; 6 more
- PTCH2 (patched 2): involved in, TAS PMID:11001584; ISS; IBA; IEA
- KCTD1 (potassium channel tetramerization domain containing 1): involved in, IDA PMID:41086914
- RBX1 (ring-box 1): involved in, TAS PMID:16705181
- TULP3 (TUB like protein 3): involved in, IDA PMID:20889716; IEA
- GLI3 (GLI family zinc finger 3): involved in, IDA (part of negative regulation of smoothened signaling pathway) PMID:10075717; IDA PMID:10375510; IDA PMID:16705181; ISS; 1 more
- PRKACA (protein kinase cAMP-activated catalytic subunit alpha): involved in, IDA PMID:16705181; IEA
- VCP (valosin containing protein): involved in, IMP PMID:23747190
- KCTD21 (potassium channel tetramerization domain containing 21): involved in, IDA PMID:21472142
- NCOA2 (nuclear receptor coactivator 2): involved in, IMP PMID:39531503
- HERC4 (HECT and RLD domain containing E3 ubiquitin protein ligase 4): involved in, IMP PMID:31010679
- IFT122 (intraflagellar transport 122): involved in, ISS; ISS (part of spinal cord dorsal/ventral patterning)
- HHIP (hedgehog interacting protein): involved in, ISS PMID:11435703
- MOSMO (modulator of smoothened): involved in, ISS; IBA; IEA
- SUFU: involved in, IDA PMID:10559945; TAS PMID:11001584; IMP PMID:27234298; IMP PMID:28965847; 4 more
- GPR161 (G protein-coupled receptor 161): involved in, IDA PMID:38326651; ISS; IEA
- RAB23 (RAB23, member RAS oncogene family): involved in, IMP PMID:39615683
- PRKCD (protein kinase C delta): involved in, IMP PMID:19015273; IEA
- MEGF8 (multiple EGF like domains 8): involved in, ISS; IEA
- KCTD6 (potassium channel tetramerization domain containing 6): involved in, IDA PMID:21472142
- RACK1 (receptor for activated C kinase 1): involved in, IDA PMID:32467643
- GLIS2 (GLIS family zinc finger 2): involved in, ISS; IEA

Genes annotated directly: involved in, ISS (5):
- GPC3 (glypican 3)
- KIF7 (kinesin family member 7)
- MGRN1 (mahogunin ring finger 1)
- PRKAR1A (protein kinase cAMP-dependent type I regulatory subunit alpha)
- UBR5 (ubiquitin protein ligase E3 component n-recognin 5)
